Set: cks2
Species: Homo sapiens
Database: Harmonizome dataset GeneRIF Biological Term Annotations
Description: CDC28 protein kinase regulatory subunit 2. CKS2 protein binds to the catalytic subunit of the cyclin dependent kinases and is essential for their biological function. The CKS2 mRNA is found to be expressed in different patterns through the cell cycle in HeLa cells, which reflects specialized role for the encoded protein. [provided by RefSeq, Jul 2008] (NCBI Entrez Gene Database, 1164)
Set type: biological term
Association: gene-biological term associations from literature-supported statements describing functions of genes
Measurement: association by literature curation

Genes (11):
- CDKN1B (cyclin dependent kinase inhibitor 1B)
- CDK1 (cyclin dependent kinase 1)
- TP73 (tumor protein p73)
- LEPR (leptin receptor)
- CKS1BP7 (CDC28 protein kinase regulatory subunit 1B pseudogene 7)
- TP63 (tumor protein p63)
- MIR26A1 (microRNA 26a-1)
- CKS1B (CDC28 protein kinase regulatory subunit 1B)
- CKS2 (CDC28 protein kinase regulatory subunit 2)
- TP53 (tumor protein p53)
- SSBP1 (single stranded DNA binding protein 1)
